# abnormal development of small secretory cell

Organism: Xenopus laevis
Source: Xenbase phenotype annotations

An abnormal development of the small secretory cell.

Genes whose perturbation gives this phenotype (2):
- dsp.S (desmoplakin S homeolog): morpholino injection PMID:30935896
- dsp.L (desmoplakin L homeolog): morpholino injection PMID:30935896

Identifier: XPO:0133305
